cell leading edge
Macaca mulatta, Gene Ontology annotations

The area of a motile cell closest to the direction of movement.

Identifier: GO:0031252
Synonyms: front of cell; leading edge of cell
Parent terms: is a cellular anatomical structure
Child terms with annotated genes: ruffle (155); lamellipodium (167); leading edge membrane (142); leading edge of lamellipodium (3)
Aspect: cellular component
Further genes annotated only to more specific terms: 303
Evidence codes: IBA biological aspect of ancestor; IEA electronic annotation; ISS sequence or structural similarity

Genes annotated directly (7):
- DOCK8 (dedicator of cytokinesis 8): is active in, IBA | located in, IEA
- DPP9 (dipeptidyl peptidase 9): part of, IEA
- ACTN1 (actinin alpha 1): located in, ISS
- A0A1D5QGH4: colocalizes with, IEA
- CD2AP (CD2 associated protein): is active in, IBA
- CDC42 (cell division cycle 42): is active in, IEA
- SHTN1 (shootin 1): located in, IEA | is active in, IBA

Genes annotated directly: located in, IEA (39):
- DUOX2 (dual oxidase 2)
- EPB41L5 (erythrocyte membrane protein band 4.1 like 5)
- PAFAH1B1 (platelet activating factor acetylhydrolase 1b regulatory subunit 1)
- CCDC88A (coiled-coil domain containing 88A)
- MACF1 (microtubule actin crosslinking factor 1)
- CDC42BPG (CDC42 binding protein kinase gamma)
- IQGAP1 (IQ motif containing GTPase activating protein 1)
- CAPRIN1 (cell cycle associated protein 1)
- SLK (STE20 like kinase)
- PHLDB2 (pleckstrin homology like domain family B member 2)
- ITGB4 (integrin subunit beta 4)
- DCTN1 (dynactin subunit 1)
- MYH9 (myosin heavy chain 9)
- CORO1A (coronin 1A)
- PABPC1 (poly(A) binding protein cytoplasmic 1)
- CXCR4 (C-X-C motif chemokine receptor 4)
- CORO1B (coronin 1B)
- LMO4 (LIM domain only 4)
- NDEL1 (nudE neurodevelopment protein 1 like 1)
- FSCN1 (fascin actin-bundling protein 1)
- HDAC6 (histone deacetylase 6)
- ABL1 (ABL proto-oncogene 1, non-receptor tyrosine kinase)
- ARPC2 (actin related protein 2/3 complex subunit 2)
- VIM (vimentin)
- KDF1 (keratinocyte differentiation factor 1)
- CARMIL1 (capping protein regulator and myosin 1 linker 1)
- IQGAP2 (IQ motif containing GTPase activating protein 2)
- CARMIL2 (capping protein regulator and myosin 1 linker 2)
- DDX3X (DEAD-box helicase 3 X-linked)
- SH3BP1 (SH3 domain binding protein 1)
- GBF1 (golgi brefeldin A resistant guanine nucleotide exchange factor 1)
- DUOXA2 (dual oxidase maturation factor 2)
- LDB1 (LIM domain binding 1)
- ARHGAP1 (Rho GTPase activating protein 1)
- ARF1 (ADP ribosylation factor 1)
- RAPH1 (Ras association (RalGDS/AF-6) and pleckstrin homology domains 1)
- JMY (junction mediating and regulatory protein, p53 cofactor)
- DST (dystonin)
- DUOX1 (dual oxidase 1)
